# absent caudal vertebrae

Organism: Mus musculus
Source: Mouse Genome Informatics, Mammalian Phenotype annotations of single-gene genotypes

absence of all of the bony segments of the coccyx or tail

Genes whose perturbation gives this phenotype (9):
- Acan (aggrecan): Acan<cmd>/Acan<cmd>
- Dsht: Dsht/Dsht<+>
- Gt(ROSA)26Sor (gene trap ROSA 26, Philippe Soriano): Gt(ROSA)26Sor<tm3(tetO-EGFP,-RNAi:T)Bgh>/Gt(ROSA)26Sor PMID:22995555
- Lfng (LFNG O-fucosylpeptide 3-beta-N-acetylglucosaminyltransferase): Lfng<tm1Rjo>/Lfng<tm1Rjo> PMID:19956724
- Pcsk5 (proprotein convertase subtilisin/kexin type 5): Pcsk5<vcc>/Pcsk5<vcc> PMID:18519639
- Rpl38 (ribosomal protein L38): Rpl38<Ts>/Rpl38<+> PMID:14779008
- Sp8 (trans-acting transcription factor 8): Sp8<tm1Smb>/Sp8<tm1Smb> PMID:14526104
- Tacc3 (transforming, acidic coiled-coil containing protein 3): Tacc3<tm1Tno>/Tacc3<tm1Tno> PMID:17359303
- Wnt5a (WNT family member 5A): Wnt5a<tm1Amc>/Wnt5a<tm1Amc> PMID:10021340

Identifier: MP:0004653
Parent terms: is a decreased caudal vertebrae number
